Compounds and their targets, Probes & Drugs
Organism: Homo sapiens
Each line gives the genes, then the name.

CTSL (covalent; biochemical pActivity 7.11) -> PD168576
CTSL (covalent; biochemical pActivity 7.34); RHODESAIN (biochemical pActivity 7.74); CTSB (covalent; biochemical pActivity 6.68) -> PD138584
CTSL (covalent; biochemical pActivity 7.57); CTSB (covalent; biochemical pActivity 7.14); RHODESAIN (biochemical pActivity 7.85) -> PD138268
CTSL (covalent; biochemical pActivity 7.71); RHODESAIN (biochemical pActivity 8.38); CTSB (covalent; biochemical pActivity 7.47) -> PD138580
CTSL (covalent; biochemical pActivity 7.77); CTSK (covalent; biochemical pActivity 7.77); CTSS (covalent; biochemical pActivity 7.64) -> PD138684
CTSL (covalent; biochemical pActivity 8.18) -> PD168598
CTSL (covalent; biochemical pActivity 8.38) -> PD168596
CTSL (covalent; biochemical pActivity 8.45) -> PD168588
CTSL (covalent; biochemical pActivity 8.45) -> PD168590
CTSL (covalent; biochemical pActivity 8.5) -> PD168587
CTSL (covalent; biochemical pActivity 8.76) -> PD168592
CTSL (covalent; biochemical pActivity 8.77) -> PD168581
CTSL (covalent; biochemical pActivity 8.87) -> PD168594
CTSL (covalent; biochemical pActivity 8.88) -> PD168586
CTSL (covalent; biochemical pActivity 9.0) -> PD168579
CTSL (covalent; biochemical pActivity 9.1) -> PD168574
CTSL (covalent; biochemical pActivity 9.2) -> PD168582
CTSL (inhibitor; biochemical pActivity 10.22) -> AC1115
CTSL (inhibitor; biochemical pActivity 5.7); CTSK (inhibitor; covalent; biochemical pActivity 9.46); CTSB (biochemical pActivity 6.09) -> PD005042
CTSL (inhibitor; biochemical pActivity 6.15); CTSB (biochemical pActivity 5.11); CTSS (inhibitor; biochemical pActivity 9.15) -> compound 4d [PMID: 38746883]
CTSL (inhibitor; biochemical pActivity 6.9) -> KGP94
CTSL (inhibitor; biochemical pActivity 7.54); CTSB (inhibitor; biochemical pActivity 6.36) -> compound 1 [PMID: 40415551]
CTSL (inhibitor; biochemical pActivity 9.57; cellular pActivity 6.59) -> D6-3
CTSL (inhibitor; covalent) -> Z-Phe-Tyr(tBu)-diazomethylketone
CTSL (inhibitor; covalent) -> PD193144
CTSL (inhibitor; covalent) -> PD193922
CTSL (inhibitor; covalent) -> PD194521
CTSL (inhibitor; covalent) -> PD195276
CTSL (inhibitor; covalent) -> PD195278
CTSL (inhibitor; covalent) -> PD195280
CTSL (inhibitor; covalent) -> PD195383
CTSL (inhibitor; covalent) -> PD195387
CTSL (inhibitor; covalent; biochemical pActivity 6.8) -> PD194522
CTSL (inhibitor; covalent; biochemical pActivity 7.11) -> PD194580
CTSL (inhibitor; covalent; biochemical pActivity 7.43); CTSS (biochemical pActivity 8.84); CTSK (biochemical pActivity 5.19) -> PD193980
CTSL (inhibitor; covalent; biochemical pActivity 7.66) -> PD193485
CTSL (inhibitor; covalent; biochemical pActivity 7.89) -> PD193177
CTSL (inhibitor; covalent; biochemical pActivity 7.92) -> PD193483
CTSL (inhibitor; covalent; biochemical pActivity 8.19) -> PD193487
CTSS (biochemical pActivity 4.46); CTSB (biochemical pActivity 4.42); PSMB5 (biochemical pActivity 7.31) -> PD083250
